# vacuole organization

Organism: Aspergillus nidulans FGSC A4
Source: Gene Ontology annotations
Aspect: biological process
Evidence codes: IBA biological aspect of ancestor; IEA electronic annotation; IMP mutant phenotype

A process that is carried out at the cellular level which results in the assembly, arrangement of constituent parts, or disassembly of a vacuole.

Genes annotated directly (9):
- ANIA_03061 (AAA family ATPase VPS4): involved in, IBA
- vp16 (tethering complex subunit VPS16): involved in, IEA
- ANIA_00239 (Beige/BEACH domain protein): involved in, IBA
- ANIA_07030 (phosphatidylinositol-3-phosphate-binding protein BEM1): acts upstream of or within, IMP PMID:18234530
- ANIA_02461 (tethering complex subunit PEP5): involved in, IBA
- digA (tethering complex subunit PEP3): involved in, IBA | acts upstream of or within, IMP PMID:11810240
- ANIA_08023 (dynamin-like GTPase VPS1): involved in, IEA | acts upstream of or within, IMP PMID:11368897
- ANIA_10849 (putative vacuolar morphogenesis protein AvaB): acts upstream of or within, IMP PMID:15019743
- ANIA_06531 (protein vps45): involved in, IEA

Further genes annotated to more specific terms (39):
ANIA_09448, atg13, atg2, ANIA_05125, ANIA_05857, atg7, atg1, ANIA_10728, ANIA_06337, atg3, atg11, ANIA_04832, atg9, hsv2, ANIA_00405, atg4, atg18, vac8, kfsA, ANIA_08488, ANIA_00571, ANIA_00802, atg16, atg17, atg8,
ANIA_01973, ANIA_00861, atg12, ANIA_04281, avaA, acnA, ANIA_04709, ANIA_10213, ste20, ANIA_02280, atg5, ANIA_07602, ANIA_01334, ANIA_05912

Identifier: GO:0007033
Synonyms: vacuole organisation
Parent terms: is a organelle organization
Child terms with annotated genes: vacuole inheritance (6); vacuole fusion (11); autophagosome organization (27)
